retinitis pigmentosa 30
Drosophila melanogaster, Alliance of Genome Resources disease annotations

A retinitis pigmentosa that has material basis in mutation in the FSCN2 gene on chromosome 17q25.

Identifier: DOID:0110406
Synonyms: FSCN2-related condition; RP30
Parent terms: is a retinitis pigmentosa
Evidence codes: IEA electronic annotation

Associated genes (1):
- sn (singed): implicated via orthology, IEA based on FSCN2 (Hsa), Fscn2 (Mmu)
